Organism: Mus musculus (genes given as human orthologs)
Source: Harmonizome dataset MPO Gene-Phenotype Associations
Set type: phenotype
Association: gene-phenotype associations from phenotyping studies of knockout mice
Measurement: association by various assays depending on phenotype

Genes (332):
ABCA1, ACE, ACP2, ACTN4, ADIPOQ, ADM, AGA, AGER, AGT, ALMS1, AMPD2, ANK1, ANO1, AP3B1, AP3D1, APCS, APOE, APRT, AQP11, AQP2, ARHGDIA, ARID5B, ARL3, ASH1L, ASIP,
ASL, ATP6V0A4, ATP7A, B9D1, BAG6, BBS4, BCAM, BCL2, BCL2L11, BCR, BCS1L, BDKRB2, BHLHE40, BICC1, BLOC1S5, BMP4, BMP7, BMPER, C1GALT1, C1QA, C3, C4A, CCNI, CCR1, CCR2,
CD151, CD1D, CD2AP, CD55, CD72, CDH4, CDH6, CDKN1A, CDKN1C, CDKN2C, CEBPB, CFH, CFI, CHD2, CLCN7, CLU, COL18A1, COL4A3, COL4A4, COL4A5, COMT, CORO1A, CPB2, CR1L, CRB3,
CRIM1, CTBS, CYP24A1, DACT3, DAPK1, DCHS1, DCN, DDR1, DKC1, DLG1, DLG5, DNASE1, DTX1, E2F2, ERCC1, ESR1, ESRRG, F2RL1, FAH, FAM20A, FAM20C, FAS, FASLG, FAT1, FAT4,
FBLN1, FCGR2B, FGF23, FGF7, FGFR2, FGFRL1, FOXC2, FOXD1, FRAS1, G6PC1, GADD45A, GADD45B, GAS6, GCNT2, GDF11, GDNF, GFRA1, GLB1, GLIS2, GLIS3, GNB1L, GNE, GOLM1, GPC3, GPR4,
GPX7, GRHPR, GRM1, GSTK1, GSTZ1, GUSB, HELLS, HEXB, HMOX1, HP, HPRT1, HPX, HR, HSD11B2, HSD17B2, HSPA5, IFNG, IFT172, IFT88, IGF2BP1, IKZF3, IL12RB2, ILK, INPP5E, INS,
INVS, ITGA1, ITGA3, JAK1, KIRREL1, KIT, KLF1, LAMA5, LAMB2, LAMC1, LAT, LCAT, LEP, LEPR, LGMN, LGR4, LIMK2, LIN7C, LMX1B, LRP2, LRRK2, LTBP1, LYN, LYST, LZTS2,
MAF, MAFB, MAN2A1, MAN2B1, MAN2C1, MANBA, MARK2, MAS1, MDK, MEP1A, MEP1B, MET, MGAT2, MGAT5, MGP, MIR192, MKS1, MMP14, MMUT, MPV17, MTA2, MTSS1, MTUS1, MXI1, MYH9,
MYO1E, NAGLU, NCKAP1L, NEDD4L, NEIL1, NEK1, NEK8, NEU1, NF1, NF2, NFAT5, NFE2L2, NFIA, NOS1, NOS3, NOTCH2, NPHP3, NPHS1, NPHS2, NR3C2, PAX2, PBX1, PCCA, PDCD1, PDGFB,
PDGFRB, PDS5A, PDSS2, PEX13, PGAP3, PGM3, PIK3C2A, PIKFYVE, PKD1, PKD2, PKHD1, PKN1, PLA2G4A, PLCG2, PODXL, POLB, POU3F3, PPT1, PRDX6, PRKCD, PRKDC, PSAP, PTCD2, PTGIS, PTGS2,
PTPN22, PTPRC, PTPRO, RAB8A, RASGRP1, RASSF5, RC3H1, RELB, REN, RET, RO60, RPGRIP1L, RPL22, RRM2B, SALL1, SCARF1, SCGB1A1, SCTR, SDC4, SERPINE1, SGPL1, SGSH, SIAE, SIRT1, SIX2,
SLC12A1, SLC12A3, SLC19A3, SLC2A9, SLC3A1, SLC4A4, SLC7A9, SMAD3, SOCS1, SPP1, SPTA1, SPTB, STAG1, STAT6, SUCO, SYK, TAL1, TANK, TCF21, TET2, TFAP2B, TFCP2L1, TGFB1, TGFB2, TIE1,
TIPARP, TK1, TLR4, TLR8, TMEM67, TNFRSF13B, TNIP1, TNS1, TNS2, TOP3B, TRAF3IP2, TREX1, TRPS1, TRPV1, TRPV5, TTC8, TUSC2, UMOD, UNC93B1, UOX, UROS, VEGFA, WAS, WNT11, WNT4,
WNT9B, WT1, WWTR1, XDH, XYLT2, ZDHHC13, ZFP36

Set: abnormal nephron morphology
any structural anomaly of the filtering unit of the kidney that includes the renal corpuscle, proximal and distal convoluted tubules, and loop of Henle (Mammalian Phenotype Ontology, MP_0003881)
Link: http://www.informatics.jax.org/searches/Phat.cgi?id=MP:0003881
